MP_DECREASED_DENDRITIC_SPINE_DENSITY
Mus musculus, MSigDB 2026.2.Mm, Mammalian Phenotype Ontology

decrease in the number of dendritic spines in a given cross-sectional area of a dendrite

Exact source: MP:0020508

Members (50):
Kctd13, Elp2, Jade2, Tmem59, Trap1, Mir501, Vrk3, Prss12, Atp9a, Tspan7, Capza2, Grn, Csmd3, Nexmif, Foxo6, Smc3, Arf4, Dnajc30, Ube3b, Otud7a, Dlgap2, Shank3, Kansl1, Kif21b, Tafa5,
Ythdf1, Fgf13, Bbs4, Kdm5c, Slc39a8, Zfp804a, Supt16, Lrrtm3, Ftsj1, Susd4, Pak2, Ppara, Upf3b, Setd1a, Git1, Gpr88, Caln1, Nsmf, Calhm2, Nedd9, Dipk1c, Mvp, Bbs1, Bbs5, Adnp
